# CLIOQUINOL

Organism: Homo sapiens
Source: DGIdb

Targets (18):
- NR3C1 (nuclear receptor subfamily 3 group C member 1): DTC
- SMAD3 (SMAD family member 3): DTC
- HSP90AA1 (heat shock protein 90 alpha family class A member 1): DTC
- AHR (aryl hydrocarbon receptor): DTC
- BAZ2B (bromodomain adjacent to zinc finger domain 2B): DTC
- EHMT2 (euchromatic histone lysine methyltransferase 2): DTC
- KDM4A (lysine demethylase 4A): DTC
- NR1H4 (nuclear receptor subfamily 1 group H member 4): DTC
- HTT (huntingtin): DTC
- TP53 (tumor protein p53): DTC
- APP (amyloid beta precursor protein): DTC
- RORC (RAR related orphan receptor C): DTC
- MAPK1 (mitogen-activated protein kinase 1): DTC
- KDM4E (lysine demethylase 4E): DTC
- CYP1A2 (cytochrome P450 family 1 subfamily A member 2): DTC
- NFE2L2 (NFE2 like bZIP transcription factor 2): DTC
- OPRK1 (opioid receptor kappa 1): DTC
- ALDH1A1 (aldehyde dehydrogenase 1 family member A1): DTC
